Organism: Homo sapiens
Source: miEAA, miRTarBase mature

microRNAs (1):
hsa-miR-335-5p

microRNA set: LINC00334
